# Cerebellar Atrophy

Organism: Homo sapiens
Source: Enrichr library GeDiPNet 2023
Set type: genes associated with a disease
Resource: http://gedipnet.bicnirrh.res.in/

Genes (273):
RARS2, DARS2, IBA57, PLK4, POLR3B, RFT1, SEPSECS, MTHFS, CLN8, ARX, RTTN, SNX14, ANO10, CDKL5, ELOVL4, POLG, PEX10, DEGS1, SLC25A4, ITPR1, PIGN, RNASEH2A, COG8, PRNP, FAT2,
STT3B, TRIM8, TMEM47, REPS1, NDUFS1, FKRP, HTT, SYNE1, FGF14, TAF1, CCDC88A, SLC9A6, BCS1L, SPART, PIGP, IRF2BPL, COQ2, FGF12, FARS2, KCNMA1, WWOX, ADSL, MAG, WARS2, KCTD7,
XRCC1, FKTN, CTSD, ZNF335, OPA3, COQ9, BIVM-ERCC5, EXOSC2, ELOVL5, SACS, COL4A1, ATXN8, TGM6, PCYT2, SPTAN1, WDR73, AP4S1, TPP1, SCN8A, KIF1C, GRID2, AP4B1, PNPLA6, AFG3L2, OVOL2,
PPP2R2B, WDR45, MVK, COG1, AGTPBP1, AIMP2, PIGS, SLC33A1, SRD5A3, NDUFA9, ERCC8, COG7, HARS1, CDC42, MECP2, ATP13A2, POMT1, GTPBP2, MYH3, TSEN2, ATXN7, CYFIP2, CIZ1, EXOSC3, ACO2,
MCOLN1, DHX30, MARS2, TTBK2, ATP6AP2, TRAPPC6B, GRM1, DNMT1, ERCC6, FOXRED1, EEF2, IFRD1, MRE11, SAMD9L, MAN2B1, TUBB4A, STXBP1, AP4M1, CLCN7, POGZ, GNAO1, TMEM92, GBA2, OSGEP, ERCC5,
LYST, MFF, ERCC3, RRM2B, VWA3B, PRKCG, NADK2, ATXN10, RNF216, LAGE3, CYP27A1, MDH2, SERAC1, ATP8A2, ATP2B3, CNTNAP1, FA2H, PIK3R5, ATP6V1A, MAGED2, DNM1L, DNAJC3, PSEN1, NARS2, VPS53,
ABHD12, EMC1-AS1, FRRS1L, TECPR2, EMC1, TBP, CACNA2D2, TUBB2B, PEX2, STUB1, COL18A1, MICOS13, VLDLR, UFM1, PRUNE1, SLC35A2, BRAT1, FMR1, COG5, BEAN1, CACNA1A, CRPPA, ADPRS, TXN2, VPS11,
TBC1D20, PCNA, HEPACAM, MME, POLR3A, PDYN, ATXN8OS, CACNA1G, PIGT, UBTF, KCNJ10, NEUROD2, ALG3, NGLY1, CLPB, NDUFS4, ALG9, MSTO1, PLD3, MFSD8, L2HGDH, SETX, PLA2G6, ATXN3, UCHL1,
RFC1, SLC1A3, ZIC1, MGME1, NKX6-2, PNKP, SLC39A14, LNPK, SIK1, SYT14, NOP56, MPDU1, SPTBN2, SCYL1, TBCE, TWNK, AP4E1, WDR81, RNU12, CASK, GRN, POLG2, SPG7, NUP214, ZNHIT3,
SLC39A8, GDAP2, TANGO2, KIF1A, TBCD, PCLO, VARS1, ATAD3A, BCAP31, APTX, UBA5, CKAP2L, TDP1, CYB5A, TTC19, TMEM240, CYB5R3, ATP1A3, GPAA1, SCN2A, TOP3A, CTSF, OPA1, SCARB2, FCSK,
TRPC3, ACY1, KCND3, YARS2, KCNA1, COA7, COQ8A, SLC25A22, PACS1, STT3A, ATXN1, LIPT1, PTRH2, TK2, KCNC3, CA8, SUMF1, EXOSC9, DAB1, CRAT, RNASEH1, PIGQ, PMPCB
